# Satellite glial cell, Nodose

Organism: Mus musculus
Source: CellMarker 2.0
Tissue: Nodose
Condition: normal

Marker genes (4):
- Apoe (apolipoprotein E): experiment (PMID 31730854)
- Dbi (diazepam binding inhibitor): experiment (PMID 31730854)
- Fabp7 (fatty acid binding protein 7, brain): experiment (PMID 31730854)
- Plp1 (proteolipid protein (myelin) 1): experiment (PMID 31730854)

Papers: Genetic Identification of Vagal Sensory Neurons That Control Feeding. Cell 2019 (PMID 31730854)
